RNA binding
Homo sapiens, miEAA, miRPathDB GO Molecular function mature

microRNAs (134):
- hsa-miR-101-3p
- hsa-miR-92a-1-5p
- hsa-miR-195-5p
- hsa-miR-200a-3p
- hsa-miR-3674
- hsa-miR-1343-5p
- hsa-miR-423-3p
- hsa-miR-149-5p
- hsa-miR-92a-2-5p
- hsa-miR-628-3p
- hsa-miR-208a-3p
- hsa-miR-325
- hsa-miR-1278
- hsa-miR-4528
- hsa-miR-26a-5p
- hsa-miR-107
- hsa-miR-300
- hsa-miR-874-3p
- hsa-miR-378a-3p
- hsa-miR-92a-3p
- hsa-miR-22-3p
- hsa-miR-5700
- hsa-miR-342-3p
- hsa-miR-183-5p
- hsa-miR-4472
- hsa-miR-31-5p
- hsa-miR-548m
- hsa-miR-361-5p
- hsa-miR-4278
- hsa-miR-15b-5p
- hsa-miR-15a-5p
- hsa-miR-155-5p
- hsa-miR-1296-5p
- hsa-miR-6838-5p
- hsa-miR-18a-3p
- hsa-miR-503-5p
- hsa-miR-4282
- hsa-miR-331-3p
- hsa-miR-218-5p
- hsa-miR-548c-3p
- hsa-miR-1301-3p
- hsa-miR-539-5p
- hsa-miR-520d-5p
- hsa-let-7b-5p
- hsa-miR-582-5p
- hsa-miR-23b-3p
- hsa-miR-1245b-5p
- hsa-miR-1-3p
- hsa-miR-455-3p
- hsa-miR-25-3p
- hsa-miR-30a-5p
- hsa-miR-5689
- hsa-miR-27a-3p
- hsa-miR-16-5p
- hsa-miR-182-5p
- hsa-miR-17-3p
- hsa-miR-202-5p
- hsa-miR-93-3p
- hsa-miR-148a-3p
- hsa-miR-328-3p
- hsa-miR-10b-5p
- hsa-miR-802
- hsa-let-7e-5p
- hsa-miR-4795-3p
- hsa-miR-324-3p
- hsa-miR-324-5p
- hsa-miR-99a-5p
- hsa-miR-338-5p
- hsa-miR-1260b
- hsa-miR-6081
- hsa-miR-505-5p
- hsa-miR-193b-3p
- hsa-miR-30c-5p
- hsa-miR-197-3p
- hsa-miR-181b-5p
- hsa-miR-497-5p
- hsa-miR-6805-5p
- hsa-miR-193a-5p
- hsa-miR-491-5p
- hsa-miR-425-5p
- hsa-miR-424-5p
- hsa-miR-760
- hsa-miR-186-5p
- hsa-miR-18a-5p
- hsa-miR-944
- hsa-miR-935
- hsa-miR-221-3p
- hsa-miR-34a-5p
- hsa-miR-652-3p
- hsa-miR-23a-3p
- hsa-miR-30a-3p
- hsa-miR-505-3p
- hsa-miR-484
- hsa-miR-4447
- hsa-miR-7-2-3p
- hsa-miR-103a-3p
- hsa-miR-323a-3p
- hsa-miR-1180-3p
- hsa-miR-208b-3p
- hsa-miR-5681a
- hsa-miR-222-3p
- hsa-miR-106b-3p
- hsa-miR-196a-5p
- hsa-let-7a-5p
- hsa-miR-7847-3p
- hsa-miR-296-3p
- hsa-miR-423-5p
- hsa-miR-615-3p
- hsa-miR-1229-3p
- hsa-miR-4699-5p
- hsa-miR-200b-3p
- hsa-miR-185-5p
- hsa-miR-6881-5p
- hsa-miR-342-5p
- hsa-miR-1226-3p
- hsa-miR-877-5p
- hsa-miR-3142
- hsa-miR-7-1-3p
- hsa-miR-875-3p
- hsa-miR-99b-3p
- hsa-miR-92b-3p
- hsa-miR-125b-5p
- hsa-miR-151a-3p
- hsa-miR-3973
- hsa-miR-877-3p
- hsa-miR-499a-5p
- hsa-miR-524-5p
- hsa-miR-548at-5p
- hsa-miR-744-5p
- hsa-miR-100-5p
- hsa-miR-6742-5p
- hsa-miR-424-3p
- hsa-miR-412-3p
- hsa-miR-27b-3p
